Organism: Xenopus tropicalis
Source: Gene Ontology annotations
Aspect: molecular function
Evidence codes: IEA electronic annotation; ISS sequence or structural similarity

Genes annotated directly (1):
- hdac3 (histone deacetylase 3): enables, ISS; IEA

GO term: protein de-2-hydroxyisobutyrylase activity
Catalysis of the reaction: H2O + N6-(2-hydroxyisobutanoyl)-L-lysyl-[protein] = 2-hydroxy-2-methylpropanoate + L-lysyl-[protein].
Identifier: GO:0160010
Parent terms: is a hydrolase activity, acting on carbon-nitrogen (but not peptide) bonds, in linear amides
